Organism: Canis lupus familiaris
Source: Gene Ontology annotations
Aspect: biological process
Evidence codes: IEA electronic annotation; ISS sequence or structural similarity

Genes annotated directly (1):
- TBX4 (T-box transcription factor 4): involved in, IEA; ISS

GO term: embryonic lung development
The process occurring during the embryonic phase whose specific outcome is the progression of the lung over time, from its formation to the mature structure.
Identifier: GO:1990401
Parent terms: is a embryonic organ development
